Set: skin
Species: Homo sapiens
Database: Harmonizome dataset TISSUES Experimental Tissue Protein Expression Evidence Scores
Description: The integument of an animal (as a fur-bearing mammal or a bird) separated from the body usually with its hair or feathers. (BRENDA Tissue and Enzyme Source Ontology, BTO_0001253)
Set type: tissue
Association: protein-tissue associations by integrating evidence from experimental studies
Measurement: association by data aggregation

Genes (1659):
CALM2, PSMB4, RPL12, ENO1, FKBP1A, RPL18A, CDC37, XRCC5, XRCC6, FTL, HLA-B, HLA-A, ACTN1, GDI2, TUBA1C, TUBA1B, EEF1A1, CALR, CALU, DCT, RFPL4A, YBX1, HNRNPA1, HSPD1, TPI1,
CTSA, CTSB, CTSD, NACA, CHCHD2, RPL7A, NUDC, YWHAB, RPSA2, PPIA, RAN, HLA-DQA1, COL1A2, DSP, RPL37A, KRT6B, KRT6A, COMT, RANGAP1, RPS25, RPS20, TMBIM6, EMP1, TMSB4X, WDR1,
PGK1, CHURC1, MBP, HNRNPK, FASN, HNRNPC, CD59, GARS1, OAZ1, EEF1G, EEF1D, RPL8, RPL9, RPL6, RPL4, RPL5, RPL3, SCD, RPL7, DUOX2, NOP53, RACK1, FTH1, FLNA, PRKCSH,
PSMD2, TUBB, CTNNA1, PTTG1IP, PLAT, B2M, PSAP, CLIC1, H3-3B, ATP5F1A, LMNA, KRT1, KRT5, H2AZ1, APOE, LGALS3BP, CAV1, ATP5F1B, KRT17, KRT16, KRT14, KRT10, IGHV1-69, KPNA2, HSPB1,
PEDS1, HDLBP, TRIM28, TRIM29, NAP1L1, PRAME, USP22, AHCY, DDX5, SLC7A5, FADS2, PLOD1, ACTB, MGAT1, MMP1, UBB, UBC, PKM, NONO, EIF3C, EIF3D, PTBP1, TKT, GPNMB, EIF3CL,
HMGB1, EIF3I, EIF3L, GREM1, ANXA2, ANXA5, PFN1, CALD1, RAB7A, HNRNPUL1, SNX17, MMADHC, SPARC, PRDX1, RHOA, CTTN, ENG, KPLCE, P4HB, SURF4, GRN, ATP1A1, HMG20B, VCP, LGALS3,
LGALS1, CAP1, CAPG, HSP90B1, HLA-DRB1, FN1, GNAS, EIF1, PMEL, RPS3A, MAGED1, MAGED2, HMGN2, CD63, NQO1, CCT6A, GAPDH, SLC3A2, EIF4G2, EIF4G1, ADRM1, GPI, SDF4, RPL23A, BSG,
EIF6, SDCBP, VAMP7, TGFBI, CCT3, CCT7, RPL27A, PGAM1, HMGA1, RPL13A, MSN, RPLP1, RPLP0, MCM7, SQSTM1, MDH1, SERPINE1, SERPINE2, SOX10, SLC25A3, RTN4, KPNB1, TXNDC5, PLIN3, ARPC1A,
SERPINA12, ACTG1, ZNF207, QARS, RNH1, NPM1, IMPDH2, RPL41, SEPTIN7, BCAR1, LDHA, LDHB, CFL1, SERPINH1, UQCRC1, TMEM14C, NUCLEOLIN, ARHGDIA, SHC1, FLG, SNRPB, GNAI2, RPS10, RPS17, RPS16,
RPS14, RPS18, EIF4A1, VIM, AP2M1, CSDE1, COL1A1, ARF1, CD44, SMARCA5, HSP90AB1, MIR1244-1, VAT1, PRKCA, RPL14, RPL15, RPL17, RPL10, RPL13, RPL18, ADGRG1, GDF15, PPP2R1A, C1QL3, TAGLN2,
GSN, PABPC1, DMKN, SASH1, ARPC2, MLANA, CCND1, LY6E, TSPAN5, HSP90AA1, HSPA9, HSPA8, RPS4X, SLC25A6, SLC25A5, RPS7, RPS6, RPS5, RPS3, RPS2, RPS9, RPS8, RPSA, RPL28, STMN1,
CNP, PEA15, MGAT4B, TPT1, APLP2, CAPN3, SNU13, YIPF2, EIF4H, RPL10A, ALDOA, CAVIN1, FBL, CRTAP, ERGIC3, CALM1, DLGAP4, MYDGF, TAGLN, SEC61A1, ATP5F1C, PSMB7, PHAX, MTCH1, NBL1,
ODC1, FKBP10, GHITM, ILF3, ILF2, PPT1, TIMP1, NUCKS1, ACTN4, EZR, SERF2, TSPAN14, SNRPD2, TPD52L2, PLOD3, APEH, SLC25A39, TUBA1A, PSMD13, RTF2, CHPF, RFC2, DCN, STIP1, UBA52,
HNRNPAB, EMD, UBA1, PWP1, SYNGR2, UBAC2, STRAP, CNBP, YWHAQ, YWHAE, PPIB, NAA50, RRM2, DCTN2, MXRA8, IGSF8, ITGB1, SNRNP200, MAP4, HK1, RELA, FDFT1, DYNLL1, GLO1, COL6A1,
WBP2, WBP1, COL6A2, MORF4, DDX24, HOPX, KRT6C, SOD1, SERPINA3, FOXRED2, DAB2, RAB5C, RAB5B, KRI1, RIC8A, RPS24, RPS23, TMBIM1, PRMT2, PEBP1, PFKL, SSR2, HM13, CKAP4, OS9,
TMED4, TMED2, HNRNPU, TMED9, HNRNPF, EWSR1, SERINC1, ISY1, OAZ2, ACO2, TMEM64, WDR46, RARS1, PHGDH, PTGES3, VPS52, TBC1D16, HSPA1A, LAPTM4A, LAPTM4B, MAT2A, POM121, FHL1, S100A16, PSMD8,
PSMD3, COPS7A, DKK3, PI4KAP2, UBE2L3, GRINA, PHLDA3, LRPAP1, APP, IGFBP3, ASAP1, MFGE8, CSNK1A1, TMEM109, KRT2, SPTBN1, CHMP2B, PHC2, UBE2D3, SIGMAR1, KRT15, KRT18, FUS, RORA, PRNP,
ACTR1A, TMSB10, QSOX1, BAG6, MYL12A, ECM1, CANX, AK2, TBCB, NOC2L, MAEA, TIMP3, TIMP2, HLA-C, HLA-E, RAB8A, FADS1, AP1S2, SFN, NOP56, SHMT2, WARS1, LTAP1, FSTL1, DPY19L2P2,
AKR1A1, FLG2, ATP6V0C, LAMP2, LAMP1, EIF3G, CD81, ARL6IP1, LONP1, RCC2, PRKAR1A, LY6G5B, BTF3, PSMA4, PSMA5, GPAT4, SDHA, CAPZB, AHSA1, GSTO1, TTC32, EIF3H, EIF3K, EIF3M, EIF3B,
EIF3E, DNAJB6, SLC22A5, SAE1, CAST, ANXA1, ANXA6, M6PR, PYGB, BCAP31, PXN, THY1, HNRNPH1, KLHL21, COPB2, SMTN, EEF1B2, PLS3, PPP5C, PRDX6, PRDX3, R3HDM4, RCN1, RHOC, HIGD1A,
TMED10, PSRC1, TLN1, CCDC80, TOMM20, SDC3, RPL37, RPL31, DHX30, BOLA2, NDUFB9, PHB1, UPP1, MANF, NCK2, MYL6, GORASP2, ATP5MC3, ETV5, LUZP6, ATP2A2, FBXL18, DPYSL3, RAC1, MRPL28,
MYO10, TAX1BP1, PMVK, DBNL, AAMP, STOML2, GPAA1, ACTR3, LARP1, CDKN1A, TMEM123, SLC35B2, S100A6, GNG12, RUVBL2, COPG1, KLHL24, NRDC, DDOST, EFTUD2, PLP1, CSNK1E, SREBF2, GANAB, RAB2A,
TPM3, YKT6, GBA1, FSCN1, VARS1, RDH11, CD151, TACC2, RPL38, RPL32, RPL30, ATF4, SARS1, AP2S1, UBE2H, EIF5, CSE1L, MARCKSL1, EBNA1BP2, RBM4, HEXA, RBMX, FBLN5, CORO1C, YWHAZ,
LITAF, CCT8, CCT2, CCT4, CCT5, ASPH, UBE2V2, ATP1B3, NEU1, MLEC, CNN2, EIF5A, TUBB6, RAF1, APEX1, FDPS, DRAP1, AP3D1, CDC42, NUDT5, RPLP2, ZNF106, CCN2, HADHA, LRRC59,
AP1M1, MT-ATP8, GJB1, PSMC2, PSMC3, PSMC4, PSMC5, PHB2, MATR3, MCM5, PPP1R11, LASP1, ZNF816, NIBAN2, DYNC1H1, CCNB1, MDH2, AKT1, SRP14, UNC13B, IRAK1, CAPNS1, C11orf58, MITF, HGS,
BACE2, PKP1, BUD23, ATXN7L3, RAB1A, EHD1, PDIA6, CD164, CROCC, PRMT1, CELF2, DDB1, LMAN2, SERP1, IMMT, SLC6A8, MAPRE1, NR1H2, SEPTIN9, SEPTIN2, YARS1, KDELR2, ST13, PLEC, CSRP1,
MVP, CYB5R3, CD9, TRAP1, RNF10, ATP6V0E1, TUFM, PSMA6, NDRG1, SRSF5, SRSF3, SRSF2, SRM, LOX, PIGT, PUF60, TALDO1, RNF150, GUK1, AHNAK, RPL36A, SZRD1, KRTDAP, NDUFS2, CLTA,
CLTC, CPNE1, EEF2, RTCB, FAM170A, ATP6AP1, NARS1, SAXO1, GNAI3, RPS12, RPS11, RPS15, RPS19, MLPH, RAB11A, IRF4, DHCR24, TNFRSF1A, FOSL1, RHOBTB3, DAP, ARF3, ARF4, GAS7, ANXA11,
CYB561A3, APMAP, PA2G4, POLR2E, SUMO2, SGK1, HLA-DRA, CDK2, CDK4, RPL11, RPL19, MORF4L2, SAT1, NSF, SYVN1, SSBP1, IVNS1ABP, SLC45A2, MIF, CAPRIN1, MC1R, A2M, OAT, PCBP1, RNF26,
ATP5PB, PSME3, CDSN, S100B, CASP14, PABPC4, ID3, SERBP1, RSL24D1, RBM42, PPM1G, KPRP, CS, PPP1CA, SRP9, ZYX, NUCB1, SRPRA, DDX17, COPE, METTL9, PCDHGC3, TXNRD1, ATP6V1G1, CYCS,
GPX1, RPS27A, FH, NDUFV1, CCN1, CYC1, TSPAN3, THBS1, RPN1, RPN2, ZNF600, VDAC1, RPL29, RPL27, RPL26, RPL21, RPL23, RPL22, NEURL1, SPRR2E, IK, GOT2, ELOVL5, ELOVL1, DUSP4,
DUSP3, BZW1, MYH9, CD300LF, PRRC2A, FKBP9, LRRC75A, EIF4B, SND1, USP1, BGN, STAT1, SNHG32, SELENOT, ATRN, TCOF1, ITGA7, OGFR, CALM3, ENTPD6, MPDU1, NPC2, DAG1, BTG1, PSMB5,
PSMB3, PSMB2, PSMB1, WNT2, PCNA, G3BP1, DYNC1I2, PPP1R13L, LAMB3, LAMB2, SAMD4B, CDC42EP3, ABI1, KRT34, ELAC2, BACC1, CYFIP1, NUP188, SERPINB5, SERPINB6, CITED1, BEX3, GDI1, TYR, CLUL1,
AZIN1, NOTCH2, QPCT, ADIPOR2, ADIPOR1, NPLOC4, ALDH3A2, ANAPC5, EXOSC10, NUP62, NFYC, DCD, ARCN1, TLE5, AEN, INTS11, PDHA1, LYPD3, CALCOCO1, BCL2L13, GTF2H4, LHX2, SLC38A2, YBX3, NCOA4,
IDI1, TLNRD1, HNRNPA0, ATP10D, SCRIB, CTSK, PHF23, ACOT13, FERMT3, USP11, USP14, RHBDD2, CHCHD3, NRP2, DYNLT1, FCRLA, PLD3, RRP8, TNFRSF12A, PPIF, PPIE, COL9A3, RRM1, SRSF11, RWDD2B,
DCTN1, RPS4Y1, TRAK2, IGSF3, ITGB5, RNASEH2A, HNRNPR, C1QBP, HNRNPL, HERC2, ANTXR1, MAP7, GATD3, AARS1, SIRPA, GLTP, UBTF, HDGF, COPS6, COPS5, UGDH, NCAPH2, GPS1, GPS2, TCEAL9,
MRPL12, MAPK1IP1L, DST, CAPZA1, COL17A1, SH3GLB2, UPF1, IL18, ZNF148, DSC2, DSC3, DSC1, MAPK1, ANP32B, NEDD8, NASP, SLC35H1, AUP1, RPS27, RPS21, RPS28, RPS29, PREB, UBE2G2, ATP6V1E1,
RFC5, CBX3, PFKP, SSR1, SSR3, SSR4, OXA1L, CREG1, CKAP5, PCMT1, TMEM50A, ABL1, TMED3, HNRNPM, GTF3C5, OTUB1, POLR3H, HSPG2, WFDC5, TMEM69, ITM2C, MIEF1, WDR45, MKRN1, MCAM,
ITM2B, KLF6, KLF5, VPS29, EDF1, ECH1, CDHR1, HARS1, QDPR, TBC1D17, FAM222B, DLL3, FAM50A, AQP3, GATAD2A, PIH1D1, S100A11, S100A10, S100A14, LHFPL3, UBL5, UBL7, UBL3, HSD17B12, YEATS2,
HDAC2, CSTA, TOMM40, ATIC, SLURP1, RSL1D1, NMT1, PREX1, PMM2, PMM1, ZC3H13, ZC3H18, DHX9, SWAP70, PHLDA1, IGFBP7, TXNIP, CLIC4, BRD2, CSNK1G2, SRRM2, DYNC1LI2, H3-5, H3-3A, CCL27,
RAP1B, CAVIN3, TFG, RND3, LRRC41, ICMT, CITED2, MARCKS, STAT6, H2AZ2, H2AX, MACROH2A1, POLDIP3, YTHDF2, APOD, PREPL, MBOAT7, MAGEF1, TRIP6, ACADVL, HS3ST1, ZNHIT1, TTYH3, ATP5PD, NHERF1,
ARIH2, LAD1, MTOR, HSF1, B4GALT3, LMF2, CSPG4, SCGB2A2, TAF7, KARS1, TMEM59, ACLY, MGST3, MANBAL, EIF4E2, WDR77, PRPF8, PRPF6, PIP4K2A, CALML5, PPDPF, MYL12B, KANK2, TWF1, TWF2,
PTPA, WDFY1, SKP1, IFI16, LRRFIP1, ERP29, MTG2, DDX1, SLC7A8, IPO4, NRBP1, PAQR3, SIL1, CMPK1, FUT8, ATP5MF, SF1, DDX39B, NAE1, MMP2, USP39, UBAP2L, JUP, LCE2C, LCE2B,
MOXD1, NPAS2, ANXA8L1, DAZAP2, APRT, OGA, ITPK1, H3-4, ATP6V0B, ALDH2, ASAH1, CIAO1, TRPM1, PARP1, BCAS3, HARS2, BRI3, AFG3L2, TICAM2, REEP5, ARL6IP5, SEC31A, DGAT2, SAR1A, TMEM45A,
TK1, MFN2, MFN1, UQCRH, PTPN2, PSMA1, PSMA7, AGPAT3, AGPAT1, CCNI, NCKAP1, CLPTM1L, GSTP1, SDHC, SDHD, TOMM7, EIF3F, RALY, DNAJB1, ATP6V1C2, RBM8A, ANXA4, ANXA7, ANXA8, NXF1,
FAF1, PGM1, RPL35A, GCN1, VPS35, SLC38A10, NEDD4L, TARDBP, HYOU1, DDX56, EGLN3, GNB1, GNB2, UCHL1, PRELID1, PPP6R1, PXDN, NPEPPS, PAIP2, DCAF11, UROD, EI24, PRC1, PRCC, GALNT2,
KIF1C, LOXL2, LOXL4, LAS1L, MAGEC2, CTDSP2, EIF4EBP2, HAX1, NOLC1, CIRBP, TBL3, DBI, MED1, PRDX4, PRDX2, APCDD1, ACAD9, GALE, CSNK2B, ALDH1A1, FXYD3, MAFG, MAF1, RHOG, METTL13,
EIF2S3, EIF2S2, MICB, ECHS1, SET, FEM1A, LTBR, MAP3K8, MAP3K3, FARSB, FARSA, SDC1, SNRNP70, NUMA1, IDH3B, TXNDC12, CNDP2, RHEB, FLOT1, COTL1, CENPO, DHX36, RPP25, ATAD3A, NDUFB8,
NDUFB5, RBM39, EPHB6, SPAG5, C6orf89, GABARAP, CIZ1, ILRUN, TPP1, MYL9, MYLK, YME1L1, SUMF2, MAP2K3, MAP2K2, ATP5MC2, PSMF1, GMPR2, GYS1, SPR, RNF114, SPHK1, MLF2, CLCN7, DNAJA1,
MYO1D, MYO1C, LGALS7, PTGS1, ZFAND5, CHD4, TTC3, ADH5, PHPT1, BRF1, RRP12, RRP15, ACAT2, CDK16, KRT77, KRT79, DDX21, DDX27, NT5E, GET3, PLEKHM2, C1S, C1R, TPX2, RNF4,
RAPGEFL1, LARP7, S100A9, S100A8, S100A7, COPZ1, RUVBL1, TIMMDC1, STX3, INSIG1, CCDC39, PLK1, AURKAIP1, PFDN5, PDE4DIP, CRIP1, PLP2, MAD1L1, MCC, MDM2, WWTR1, CD68, SRP68, CSNK1D, G6PD,
SERPINF1, ZWILCH, SPNS1, CD74, SHISA5, TMEM214, TPM2, TPM1, ETFB, TUB, PERP, ASPRV1, HPGD, ZNF518B, RPL39, RPL36, RPL34, RPL35, SENP5, SAMM50, HERPUD1, TRA2B, TSC22D1, CNFN, CYP1B1,
PPP1R8, TRPV2, IARS1, POSTN, FGFR3, UBE2S, COXFA4, NDUFA9, BIRC7, BIRC5, TNFAIP1, SLC39A1, SCAF8, RBM6, RBM5, RBM3, ARSA, HEXB, FBLN1, ALYREF, VAMP3, PLEKHB1, FBXO7, WASF2, GYPC,
LDLRAP1, WNK1, SNX3, SNX5, SNX8, FABP5, SELENOW, CNN3, SH3BGRL3, HEXIM1, ARMC6, MSC, AQR, KREMEN1, CLPTM1, NUDT4, LARS1, KTN1, PQBP1, HIF1A, ABCF2, DDR2, FASTKD4, DCUN1D5, IL17RC,
NCOR2, NUP210L, HADHB, FAM3C, TUBB4B, AFAP1, PSMC1, EDEM2, GSTM2, MCM4, MCM2, C1orf198, PDZD9, DSTYK, AZGP1, SCARB1, RNPS1, LIMA1, LAMC2, LAMC1, DEGS1, G3BP2, PDLIM7, TM4SF1, RTN3,
IER3, RAMAC, RAB1B, DCBLD2, UGP2, EHD2, PDIA4, PDIA3, MAGEA6, TRIM16, DDX41, DDX42, EPS8L1, PRMT5, SPINK5, TRIM33, JUNB, CELF1, RAB5IF, IKBKB, GNL2, MTDH, EPAS1, CLU, SEMA6A,
PRPF31, SNORA29, IDH1, RPS15A, IFITM3, CUTA, ARFGAP2, BYSL, BNIPL, PAICS, ARHGEF1, LCE1C, LCE1A, MED24, SARAF, RAE1, KDELR1, AKT1S1, BTN3A2, WIPI2, ATP6V1F, ATP6V1A, SCAND1, CD99, TGOLN2,
MIMS2, RAD23B, RAD23A, CRYAB, COL7A1, COX4I1, UQCRC2, GGCT, BOP1, GJA1, EIF2B5, TARS1, MBNL1, SRSF7, SRSF6, SRSF1, EIF2AK1, LORICRIN, SAP18, AKAP1, DNAJC8, SORT1, PMPCA, ATP6V1B2, NCSTN,
CARS1, HBA2, ERBB3, SMPDL3A, FRMD6, PPP1R15A, NDUFS1, NDUFS5, CLTB, LIPA, TMEM229B, ARFGAP1, MTHFD1, ATP6AP2, ACOT7, RBBP7, RBBP4, TENT4A, TOLLIP, PPP2R5D, CAPN15, CAPN10, MPRIP, OAS3, UBAP1,
RPS13, PTPRA, MAP1LC3B, EIF4A3, EIF4A2, CRAT, COX6B1, CLDN1, DDX19A, CMTM7, TNFRSF14, NDUFA10, WASL, FNTA, CCNG1, DSG1, MAZ, ERI3, ARF6, FPGS, GAS6, SMARCA4, MRPL4, SLPI, TMSB4XP8,
PTP4A1, GRB2, POLR2A, TMEM230, WASHC1, TVP23B, CXCL14, AIFM1, TACSTD2, FARP1, SCYL1, STXBP1, GPN2, CDK9, RER1, KCNAB2, TOP3A, TBL1XR1, CENPB, PLEKHA7, UBXN4, UBXN1, AMZ2, LEF1, PGD,
ADAR, SF3A1, SF3A3, TSPO, FAU, HNRNPA2B1, PCBP2, PRR14, A2ML1, MARS1, GNPDA1, TUBB2A, DVL1, GRHPR, ZMYND8, CLSTN1, PSMC3IP, GSS, DHCR7, PPME1, CTNNBL1, IDS, POLD1, POLD2, GSTK1,
SH2B1, MRPL37, SELENON, SEPTIN11, PPP1CC, PPP2CA, NGRN, ARPC5, LAP3, CDC50A, PGRMC2, PGRMC1, STARD7, MGLL, PACSIN2, COPA, HAL, SFPQ, RBMS1, SLC35A4, PMP22, TNPO1, SRGAP2, ARL8B, MCM3,
COASY, TUBA4A, CST3, LAMTOR4, DDX3X, OSTC, TBC1D7, RTL8C, ALDH9A1, RPS27L, TRIOBP, DYNLRB1, ABR, TEP1, CSK, SH3BP5, ABHD14B, LY6D, OCLN, DSTN, SCP2, ARMC5, HSPA2, HSPA5, HSPA4,
HNRNPDL, PES1, TMEM43, PRELID3B, VASP, KIF5B, IFNGR2, VDAC2, MCM3AP, RPL24, COL3A1, GTF2I, RGMB, MELTF, SLC1A4, SLC1A5, CCNL2, SLC2A1, SF3B4, SF3B1, SF3B2, CNIH1, MCRIP2, ADD1, SPRR2G,
DPP9, DPP7, TECR, DUSP6, DUSP1, TMEM106C, AHNAK2, SUMO3, ACTA2, PDS5B, SPCS1, SCEL, DIP2C, AHCYL1, STUB1, CAPN2, TBC1D3P2, JRK, PIM1, FKBP4, FKBP8, GM2A, GPX4, RCAN1, PARVA,
YAP1, YIPF3, SPTAN1, USP5, BLCAP, APH1A, STAT3, SUCLG1, GIPC1
